PD-168393
Homo sapiens, Probes & Drugs

Targets (9):
- JAK3 (Janus kinase 3): biochemical pActivity 5.5
- BTK (Bruton tyrosine kinase): biochemical pActivity 5.23
- BLK (BLK proto-oncogene, Src family tyrosine kinase): biochemical pActivity 5.26
- SRC (SRC proto-oncogene, non-receptor tyrosine kinase): inhibitor; covalent; biochemical pActivity 7.14
- ERBB2 (erb-b2 receptor tyrosine kinase 2): inhibitor; covalent; biochemical pActivity 7.59; cellular pActivity 8.24
- FYN (FYN proto-oncogene, Src family tyrosine kinase): biochemical pActivity 7.38
- ERBB4 (erb-b2 receptor tyrosine kinase 4): biochemical pActivity 7.92
- EGFR (epidermal growth factor receptor): inhibitor; covalent; biochemical pActivity 8.57; cellular pActivity 7.92
- BMX (BMX non-receptor tyrosine kinase): biochemical pActivity 5.96; cellular pActivity 6.5
